Organism: Sus scrofa
Source: Gene Ontology annotations
Aspect: biological process
Evidence codes: IEA electronic annotation

Genes annotated directly (3):
- SHQ1: involved in, IEA
- SNRPF (small nuclear ribonucleoprotein polypeptide F): involved in, IEA
- STRAP (serine/threonine kinase receptor associated protein): involved in, IEA

Further genes annotated to more specific terms (155):
A0A287AVU1, A0A287AZB7, A0A4X1VF91, A0A5G2QJQ4, A0A8W4F6S3, A0A8W4F8G1, A0A8W4FLF1, A0A8W4FLW0, A0A8W4FMA1, ABT1, BOP1, BRIX1, CELF4, CELF5, CELF6, CLNS1A, CLP1, COIL, CRNKL1, DDX20, DDX28, DDX42, DENR, DHX30, DHX9,
DICER1, EIF2D, EIF2S2, EIF2S3B, EIF3A, EIF3C, EIF3D, EIF3E, EIF3F, EIF3G, EIF3H, EIF3I, EIF3J, EIF3K, EIF3L, EIF3M, EIF5, EIF6, ERAL1, FASTKD2, GCFC2, GEMIN2, GEMIN4, GEMIN5, GEMIN6,
GEMIN7, GEMIN8, GTPBP10, HTATSF1, I3LLC8, ISY1, KHDC4, LOC100620274, LOC100624149, LOC100624586, LOC100626988, LOC102161719, LSM4, LUC7L, LUC7L2, LUC7L3, MALSU1, MDN1, METTL15, METTL17, MRM2, MRM3, MRTO4, MTG1, MTG2,
NAF1, NCBP1, NDUFAB1, NOP2, NOP53, NOPCHAP1, NSUN2, NSUN4, NUFIP1, NVL, PASK, PIH1D1, PIH1D2, PRKDC, PRKRA, PRMT7, PRP4K, PRPF18, PRPF19, PRPF3, PRPF31, PRPF39, PRPF6, PRPF8, PSIP1,
PTGES3, PUF60, PWP2, RBM5, RCC1L, RPF2, RPL5, RPS14, RPS28, RPSA, RRP7A, RRS1, RSRP1, RUVBL1, RUVBL2, SART3, SCAF11, SETX, SF3A1, SF3A2, SF3A3, SF3B1, SFSWAP, SLU7, SNRPC,
SNRPD1, SNRPD2, SNRPD3, SNRPE, SNRPG, SRPK1, SRPK2, SRPK3, SRSF1, SRSF10, SRSF12, Sus scrofa (pig) U1 spliceosomal RNA (multiple genes), Sus scrofa (pig) U2 spliceosomal RNA (multiple genes), Sus scrofa (pig) U4 spliceosomal RNA (ENSSSCG00000044578.1, ENSSSCG00030019557.1, ENSSSCG00045021534.1, ENSSSCG00055015279.1), TAF9, TARBP2, TFB1M, TSN, TSNAX, TUFM, U2AF2, USP39, USP4, XAB2, XRCC5,
YJU2, YTHDC1, ZNHIT3, ZNHIT6, ZRSR2

GO term: protein-RNA complex assembly
The aggregation, arrangement and bonding together of proteins and RNA molecules to form a ribonucleoprotein complex.
Identifier: GO:0022618
Synonyms: ribonucleoprotein complex assembly; RNA-protein complex assembly; RNP complex assembly
Parent terms: is a protein-containing complex assembly; is a protein-RNA complex organization; part of ribonucleoprotein complex biogenesis
Child terms with annotated genes: ribosomal large subunit assembly (26); ribosomal small subunit assembly (15); spliceosomal complex assembly (47); mRNA branch site recognition (1); generation of catalytic spliceosome for first transesterification step (2); generation of catalytic spliceosome for second transesterification step (2); formation of quadruple SL/U4/U5/U6 snRNP (1); spliceosomal snRNP assembly (31); spliceosomal conformational changes to generate catalytic conformation (4); small nucleolar ribonucleoprotein complex assembly (11); formation of translation preinitiation complex (5); formation of cytoplasmic translation initiation complex (15); mRNA splice site recognition (23); small-subunit processome assembly (3); RISC complex assembly (7); assembly of large subunit precursor of preribosome (1); telomerase holoenzyme complex assembly (3)
